TERF2 (telomeric repeat binding factor 2)
Homo sapiens, ChEA3, Enrichr query co-occurrence library

Content: the 300 genes that most often appear with the factor in gene lists submitted for enrichment analysis

Co-occurring genes (297):
NCOA3 POLR1B GNPDA1 PKN1 EPRS1 DDR2 PXDN SRCAP TRAF3 PRNP LRIG1 MYC PDPK1 POLR1G HOOK2 FANCA GSK3B EP300 POLR2A BHLHE40 JUN AURKB CTDSP2 HHAT PITRM1
CDKN1A CREBBP NCOR2 HNRNPU LMNA MYH9 HSPA8 CHD6 TOP2A PRKCSH HSP90AA1 ATP2A2 ZMYND8 USP7 CD44 CHD4 SIN3A MRTFA SP1 TOP1 FOS DNPEP SMAD3 DPYSL2 EGR1
ARID1A MDM2 MSH6 HSPA5 IGF1R NFIC STAT3 WNK1 NIPBL TCF7L2 POLR1A NUCLEOLIN BPTF MRPS7 CHEK2 DHX8 YY1 HNRNPC TRIM28 SMARCA4 NCOR1 HSPA9 XPO1 DYNC1H1 PIGU
ACLY ITM2C CTCF CCND1 UBTF PIK3R1 GNAS ZFHX3 PARP1 CBX5 KPNB1 TMPO PKM HUWE1 BRCA1 NR3C1 MCM3 HSPA4 HSP90AB1 CDC5L SMC3 HOOK1 MRPS12 CTNNB1 MAX
CELSR1 RTN4 YWHAZ SMARCC1 SQSTM1 PLEC ILF3 ZMIZ1 VEGFA XRCC5 SMARCA5 RUNX1 STAT1 PTEN NFIA KDM1A VCP EGFR HIF1A RB1 AHNAK CLTC CHD3 SRRM2 DDX21
PAFAH1B1 MEF2C UBR5 GDF15 FLNB ETS1 CDK1 MCM6 DDIT4 SMARCA2 CUL3 POLR2D DHX15 SMARCC2 FASN MAPK1 HNRNPM BRD2 JARID2 TBL1XR1 CSTF3 DIDO1 SRSF1 MATR3 STMN1
JUNB TRIP12 MCM7 SFPQ RHOB RERE RBM39 HDAC1 CITED2 HNRNPK CREB1 HNRNPD GTPBP4 ATXN1 KHSRP BCL2 EIF4G3 H2AX PSMA7 APC KPNA2 EFNA2 HNRNPA2B1 AKAP13 NFKB1
HSPH1 ZNF148 CDK6 DNMT1 NPM1 TRIO FIP1L1 FYN DDX3X FOXO3 UBE2I GSE1 MBNL1 NF1 NDRG1 XRCC6 FEN1 RBBP6 ARID1B PRKCE CHD7 TCF7L1 EEF2 PRKDC SOS1
TUBB2A UBC NFAT5 LASP1 SNTB2 TERF2IP TFRC LMNB1 ELAVL1 HCFC1 MBD4 SOX4 ATP6V1A KLF6 DLGAP5 MACF1 DYRK1A CCND2 IRS2 ZBTB7A ERBIN DDX17 SF3B1 ASPH RBM14
PLPPR3 MAT2A CHD9 LDLR MYCBP2 SMAD2 SRRM1 EIF3B ALDOA CNOT1 PRMT5 MEF2D NFE2L2 PDS5B SF3B3 AFF4 BCL6 CISD2 PUM1 HSPB1 PTK2 MCM4 MLF2 PCDHB16 HDAC4
GTF2I EIF6 TP53 NUP98 VIM KIF1B ACTB PLK1 AARS1 ATRX NR5A1 MELTF PML PRKCA PUM2 TSC22D1 MSH2 PTPN1 CEBPB PPM1D NUP153 ASAP1 CSNK1A1 PRPF19 PCNA
CCNA2 KHDRBS1 RUVBL1 AKAP12 LARP1 MAP4K4 HSPD1 ILF2 TRRAP EZH2 JUND THBS1 SIRT1 DEK SON MDC1 CUL1 DST CKAP5 HNRNPL KAT6A NCOA2
